Organism: Homo sapiens
Source: DSigDB
Evidence: text mining of abstracts

Genes named with it (2):
- HFE (homeostatic iron regulator): PMID 23013491, 24026934, 22762134, 24920959, 24119181, 24119181
- KRIT1 (KRIT1 ankyrin repeat containing): PMID 20633233, 24789186, 22359155, 21895787, 23964828, 24555083

Compound: Bramazil
